hemophagocytic lymphohistiocytosis
Drosophila melanogaster, Alliance of Genome Resources disease annotations

A lymphatic system disease that is characterized by an expansion of the monocyte-macrophage population and intense hemophagocytosis. It can occur de novo, but more often occurs in the setting of another disorder, usually an infection or a malignancy. A clinical picture of fever, hepatosplenomegaly, lymphadenopathy and peripheral pancytopenia. The morphologic hallmark of this syndrome is the phagocytosis of hematopoietic elements by morphologically normal macrophages.

Identifier: DOID:0050120
Synonyms: haemophagocytic syndrome; hemophagocytic lymphohistiocytoses; hemophagocytic syndrome; hemophagocytic syndromes; HPLH; HPS
Parent terms: is a non-Langerhans-cell histiocytosis
Child terms with annotated genes: Griscelli syndrome (2); Familial Hemophagocytic Lymphohistiocytoses (2)
Evidence codes: IEA electronic annotation

Associated genes (3):
- Rab27 (Rab27): implicated via orthology, IEA based on Rab27a (Mmu)
- Elp1 (Elongator complex protein 1): implicated via orthology, IEA based on Elp1 (Mmu)
- roq (roquin): implicated via orthology, IEA based on RC3H1 (Hsa)

Further genes annotated to more specific terms (3):
- unc-13-4A (unc-13-4A)
- Rop (Ras opposite)
- didum (dilute class unconventional myosin)
